CORUM
Organism: Mus musculus
Source: Enrichr
Each entry lists subunits of a protein complex or assembly.

## Ubiquitin E3 ligase (Neurl2, Tceb1, Tceb2, Cul5, Rbx1) (mouse)
Genes: LOC100045866, Cul5, Neurl2, Gm11401, Rbx1

## Vdr-Med4 complex (mouse)
Genes: Vdr, Gm9434

## Vezf1-p68RacGap complex (mouse)
Genes: Arhgap22, Vezf1

## Vps29-Vps35-Vps26a complex (mouse)
Genes: Vps35, Vps26a, Vps29

## Wave-2 complex (Rac-activated) (mouse)
Genes: Cyfip1, Abi1, Nckap1, Rac1, Wasf2

## Wave-2 complex (mouse)
Genes: Cyfip1, Abi1, Nckap1, Wasf2

## Wave1-Bcl-xl-Pancortin-2 complex, focal ischemic stroke induced (mouse)
Genes: Olfm1, Bad, Wasf1

## Xin-Cdh2-Ctnnb1-Ctnnd1 complex (mouse)
Genes: LOC100044363, Ctnnd1, Ctnnb1, Xirp1

## Yy1-Ppargc1a complex (mouse)
Genes: Yy1, Ppargc1a

## Yy1-Ppargc1a-Frap1 complex (mouse)
Genes: Yy1, Ppargc1a, Mtor

## c-Myc-Max-Arf complex (mouse)
Genes: Cdkn2a, Myc, LOC100048299

## c-Src-Muc1 complex (mouse)
Genes: Muc1, Csk

## cRET-Shc-Grb2-Gab2-P85PI3K-Shp2 complex (mouse)
Genes: Ret, Pik3r1, Gab2, Ptpn11, Grb2, Gm5500

## mPar6c-Mlgl-aPKC complex (mouse)
Genes: Pard6a, Prkci, Llgl1

## mPar6c-Mlgl-aPKCz complex (mouse)
Genes: Pard6a, Prkcz, Llgl1

## nKHC-KLC1-KLC2 kinesin complex (mouse)
Genes: Kif5a, LOC100047609, Klc2

## nNos-Capon-Dexras1 complex (mouse)
Genes: Rasd1, Nos1ap, Nos1

## p14-Mp1-Erk1/2 complex (mouse)
Genes: Lamtor2, Gm5900, Mapk3, Mapk1

## p18-Cdk4 complex (mouse)
Genes: Cdkn2c, Cdk4

## p18-Cdk6 complex (mouse)
Genes: Cdkn2c, Cdk6

## p19-Cdk4 complex (mouse)
Genes: Cdkn2d, Cdk4

## p19-Cdk4-cyclinD2 complex (mouse)
Genes: Cdkn2d, Ccnd2, Cdk4

## p19-Cdk6 complex (mouse)
Genes: Cdkn2d, Cdk6

## p97/VCP homohexamer complex (mouse)
Genes: Vcp

## tBID-BAK1 complex (mouse)
Genes: Bak1, Bid

## uKHC-KLC1-KLC2 kinesin complex (mouse)
Genes: Kif5b, LOC100047609, Klc2

